# TG(20:3n6/22:1(13Z)/18:3(9Z,12Z,15Z))

Organism: Homo sapiens
Source: Harmonizome dataset HMDB Metabolites of Enzymes
Set type: metabolite
Association: protein-metabolite associations by manual literature curation
Measurement: association by literature curation

Genes (34):
- APOA1 (apolipoprotein A1)
- APOA4 (apolipoprotein A4)
- APOA5 (apolipoprotein A5)
- APOB (apolipoprotein B)
- APOC3 (apolipoprotein C3)
- APOE (apolipoprotein E)
- CD36 (CD36 molecule (CD36 blood group))
- CEL (carboxyl ester lipase)
- CES1 (carboxylesterase 1)
- CETP (cholesteryl ester transfer protein)
- CPT1A (carnitine palmitoyltransferase 1A)
- CPT1B (carnitine palmitoyltransferase 1B)
- CPT2 (carnitine palmitoyltransferase 2)
- DGAT1 (diacylglycerol O-acyltransferase 1)
- DGAT2 (diacylglycerol O-acyltransferase 2)
- LIPA (lipase A, lysosomal acid type)
- LIPC (lipase C, hepatic type)
- LIPE (lipase E, hormone sensitive type)
- LIPF (lipase F, gastric type)
- LIPG (lipase G, endothelial type)
- LPL (lipoprotein lipase)
- MGLL (monoglyceride lipase)
- MOGAT1 (monoacylglycerol O-acyltransferase 1)
- MOGAT2 (monoacylglycerol O-acyltransferase 2)
- MOGAT3 (monoacylglycerol O-acyltransferase 3)
- MTTP (microsomal triglyceride transfer protein)
- P4HB (prolyl 4-hydroxylase subunit beta)
- PLB1 (phospholipase B1)
- PNLIP (pancreatic lipase)
- PNLIPRP1 (pancreatic lipase related protein 1)
- PNLIPRP2 (pancreatic lipase related protein 2 (gene/pseudogene))
- PNPLA3 (patatin like domain 3, 1-acylglycerol-3-phosphate O-acyltransferase)
- PNPLA4 (patatin like domain 4, phospholipase and triacylglycerol lipase)
- SLC27A1 (solute carrier family 27 member 1)

Link: http://www.hmdb.ca/metabolites/HMDB53814
